# FES

Organism: Homo sapiens
Source: Harmonizome dataset KEA Substrates of Kinases
Set type: kinase
Association: substrate-kinase associations from low-throughput or high-throughput phosphoproteomics data
Measurement: association by data aggregation

FES proto-oncogene, tyrosine kinase. This gene encodes the human cellular counterpart of a feline sarcoma retrovirus protein with transforming capabilities. The gene product has tyrosine-specific protein kinase activity and that activity is required for maintenance of cellular transformation. Its chromosomal location has linked it to a specific translocation event identified in patients with acute promyelocytic leukemia but it is also involved in normal hematopoiesis as well as growth factor and cytokine receptor signaling. Alternative splicing results in multiple variants encoding different isoforms.[provided by RefSeq, Jan 2009] (NCBI Entrez Gene Database, 2242)

Genes (7):
NSF EZR FYN FES BCR HCLS1 PECAM1

Link: http://www.ncbi.nlm.nih.gov/gene/2242
